primary autosomal recessive microcephaly 15
Rattus norvegicus, Alliance of Genome Resources disease annotations

A primary autosomal recessive microcephaly characterized by impaired intellectual development with poor speech, progressive microcephaly, and appendicular spasticity that has material basis in homozygous or compound heterozygous mutation in the MFSD2A gene on chromosome 1p34.

Identifier: DOID:0070277
Synonyms: MCPH15; MFSD2A-RELATED CONDITION; NEDMISBA; neurodevelopmental disorder with progressive microcephaly, spasticity, and brain imaging abnormalities
Parent terms: is a autosomal recessive primary microcephaly
Evidence codes: IEA electronic annotation

Associated genes (1):
- Mfsd2a (MFSD2 lysolipid transporter A, lysophospholipid): implicated via orthology, IEA based on MFSD2A (Hsa)
